# Signaling by BRAF and RAF1 fusions

Organism: Homo sapiens
Source: Harmonizome dataset Reactome Pathways 2024
Set type: pathway
Association: protein-pathway associations from curated pathways
Measurement: association by literature curation

Genes (65):
YWHAB CSK FGA RAF1 ATG7 MAPK1 AGK FAM114A2 FAM131B AGGF1 ESRP1 PEBP1 SND1 CLCN6 IQGAP1 NRAS LMNA CAMK2D TRAK1 ACTG1 RAP1A TLN1 FGG CNKSR2 ARAF
TENT4A HRAS AKAP9 BRAF KDM7A CAMK2G ZC3HAV1 ARRB1 TRIM24 FGB RAP1B KSR2 SRC ARRB2 AGTRAP PAPSS1 MARK3 ACTB AP3B1 CALM1 KIAA1549 QKI ITGA2B MAP2K1 MAP2K2
MAPK3 FN1 VWF JAK2 FXR1 ITGB3 BCL2L11 CAMK2B APBB1IP MPRIP KSR1 KRAS VCL CNKSR1 CAMK2A

Link: https://reactome.org/PathwayBrowser/#/R-HSA-6802952
